# T Follicular Helper cell - Thoracic Thymus

Organism: Homo sapiens
Source: Enrichr library HuBMAP ASCTplusB augmented 2022
Set type: marker genes of a cell type
Resource: https://hubmapconsortium.github.io/ccf-asct-reporter/

Genes (110):
- ABT1 (activator of basal transcription 1)
- ACD (ACD shelterin complex subunit and telomerase recruitment factor)
- ADI1 (acireductone dioxygenase 1)
- ALG13 (ALG13 UDP-N-acetylglucosaminyltransferase subunit)
- ALKBH4 (alkB homolog 4, lysine demethylase)
- ARSA (arylsulfatase A)
- BOD1L1 (biorientation of chromosomes in cell division 1 like 1)
- C12orf43 (chromosome 12 open reading frame 43)
- C19orf25 (chromosome 19 open reading frame 25)
- C1orf159 (chromosome 1 open reading frame 159)
- C5orf22 (chromosome 5 open reading frame 22)
- CCDC137 (coiled-coil domain containing 137)
- CCNH (cyclin H)
- CINP (cyclin dependent kinase 2 interacting protein)
- COX19 (cytochrome c oxidase assembly factor COX19)
- COX4I1 (cytochrome c oxidase subunit 4I1)
- DDIT4 (DNA damage inducible transcript 4)
- DDX59 (DEAD-box helicase 59)
- DTD2 (D-aminoacyl-tRNA deacylase 2)
- DYNC1LI1 (dynein cytoplasmic 1 light intermediate chain 1)
- EIF4A3 (eukaryotic translation initiation factor 4A3)
- FAM177A1 (family with sequence similarity 177 member A1)
- FANCF (FA complementation group F)
- FLT3LG (fms related receptor tyrosine kinase 3 ligand)
- FOSB (FosB proto-oncogene, AP-1 transcription factor subunit)
- FSAF1 (40S small subunit processome assembly factor 1)
- GGPS1 (geranylgeranyl diphosphate synthase 1)
- HDAC10 (histone deacetylase 10)
- ICA1L (islet cell autoantigen 1 like)
- IL7R (interleukin 7 receptor)
- JTB (jumping translocation breakpoint)
- KIN (Kin17 DNA and RNA binding protein)
- LSM8 (LSM8 homolog, U6 small nuclear RNA associated)
- LYRM2 (LYR motif containing 2)
- MAPK1IP1L (mitogen-activated protein kinase 1 interacting protein 1 like)
- MED29 (mediator complex subunit 29)
- MESD (mesoderm development LRP chaperone)
- METTL4 (methyltransferase 4, N6-adenosine)
- MIIP (migration and invasion inhibitory protein)
- MPPE1 (metallophosphoesterase 1)
- MRM2 (mitochondrial rRNA methyltransferase 2)
- MRPS10 (mitochondrial ribosomal protein S10)
- MRPS18B (mitochondrial ribosomal protein S18B)
- MTERF4 (mitochondrial transcription termination factor 4)
- MTRES1 (mitochondrial transcription rescue factor 1)
- NDUFA10 (NADH:ubiquinone oxidoreductase subunit A10)
- NDUFA9 (NADH:ubiquinone oxidoreductase subunit A9)
- NDUFV2 (NADH:ubiquinone oxidoreductase core subunit V2)
- NELFA (negative elongation factor complex member A)
- NOL9 (nucleolar protein 9)
- NR4A2 (nuclear receptor subfamily 4 group A member 2)
- NSUN5 (NOP2/Sun RNA methyltransferase 5)
- OCEL1 (occludin/ELL domain containing 1)
- OGFOD3 (2-oxoglutarate and iron dependent oxygenase domain containing 3)
- OSBPL2 (oxysterol binding protein like 2)
- PABIR3 (PABIR family member 3)
- PHF11 (PHD finger protein 11)
- PIGC (phosphatidylinositol glycan anchor biosynthesis class C)
- PIGH (phosphatidylinositol glycan anchor biosynthesis class H)
- POP4 (POP4 ribonuclease P/MRP subunit)
- POP5 (POP5 ribonuclease P/MRP subunit)
- PSMD8 (proteasome 26S subunit, non-ATPase 8)
- PSMG4 (proteasome assembly chaperone 4)
- RBM34 (RNA binding motif protein 34)
- RBM7 (RNA binding motif protein 7)
- RFXAP (regulatory factor X associated protein)
- RGS10 (regulator of G protein signaling 10)
- RHBDD2 (rhomboid domain containing 2)
- RNF25 (ring finger protein 25)
- RPS19BP1 (ribosomal protein S19 binding protein 1)
- SCAF11 (SR-related CTD associated factor 11)
- SERF1A (small EDRK-rich factor 1A)
- SF3B2 (splicing factor 3b subunit 2)
- SLC35H1 (solute carrier family 35 member H1)
- SLX4IP (SLX4 interacting protein)
- SMIM7 (small integral membrane protein 7)
- SNRNP35 (small nuclear ribonucleoprotein U11/U12 subunit 35)
- SNRPN (small nuclear ribonucleoprotein polypeptide N)
- SRP19 (signal recognition particle 19)
- STAG3L4 (STAG3 cohesin complex component like 4 (pseudogene))
- SYAP1 (synapse associated protein 1)
- TATDN3 (TatD DNase domain containing 3)
- TIMM21 (translocase of inner mitochondrial membrane 21)
- TM2D2 (TM2 domain containing 2)
- TM2D3 (TM2 domain containing 3)
- TM7SF2 (transmembrane 7 superfamily member 2)
- TMEM175 (transmembrane protein 175)
- TMEM69 (transmembrane protein 69)
- TMEM80 (transmembrane protein 80)
- TMEM9 (transmembrane protein 9)
- TRIM4 (tripartite motif containing 4)
- TRMT61B (tRNA methyltransferase 61B)
- TTC31 (tetratricopeptide repeat domain 31)
- TVP23B (trans-golgi network vesicle protein 23 homolog B)
- USPL1 (ubiquitin specific peptidase like 1)
- UTP23 (UTP23 small subunit processome component)
- VHL (von Hippel-Lindau tumor suppressor)
- WASH3P (WASP family homolog 3, pseudogene)
- ZNF200 (zinc finger protein 200)
- ZNF350 (zinc finger protein 350)
- ZNF354A (zinc finger protein 354A)
- ZNF500 (zinc finger protein 500)
- ZNF576 (zinc finger protein 576)
- ZNF597 (zinc finger protein 597)
- ZNF655 (zinc finger protein 655)
- ZNF684 (zinc finger protein 684)
- ZNF696 (zinc finger protein 696)
- ZNF707 (zinc finger protein 707)
- ZNHIT3 (zinc finger HIT-type containing 3)
- ZSCAN26 (zinc finger and SCAN domain containing 26)
